THBS1
Homo sapiens, miEAA, miRTarBase mature

microRNAs (93):
hsa-let-7a-5p, hsa-let-7b-5p, hsa-let-7c-5p, hsa-let-7d-5p, hsa-let-7e-5p, hsa-let-7f-5p, hsa-let-7g-5p, hsa-let-7i-5p, hsa-miR-1-3p, hsa-miR-1205, hsa-miR-1252-3p, hsa-miR-125a-3p, hsa-miR-132-3p, hsa-miR-1321, hsa-miR-155-5p, hsa-miR-17-5p, hsa-miR-182-5p, hsa-miR-1827, hsa-miR-190a-3p, hsa-miR-1910-3p, hsa-miR-198, hsa-miR-19a-3p, hsa-miR-19b-3p, hsa-miR-202-3p, hsa-miR-20a-5p,
hsa-miR-211-3p, hsa-miR-2467-3p, hsa-miR-27b-3p, hsa-miR-297, hsa-miR-3065-5p, hsa-miR-30a-3p, hsa-miR-30a-5p, hsa-miR-3121-3p, hsa-miR-3149, hsa-miR-3163, hsa-miR-320c, hsa-miR-3529-3p, hsa-miR-3609, hsa-miR-3612, hsa-miR-3665, hsa-miR-377-5p, hsa-miR-379-3p, hsa-miR-380-3p, hsa-miR-410-3p, hsa-miR-411-3p, hsa-miR-4257, hsa-miR-4270, hsa-miR-4276, hsa-miR-4302, hsa-miR-4418,
hsa-miR-4441, hsa-miR-4450, hsa-miR-4458, hsa-miR-4495, hsa-miR-4500, hsa-miR-4528, hsa-miR-4537, hsa-miR-455-3p, hsa-miR-4637, hsa-miR-4655-5p, hsa-miR-4739, hsa-miR-4756-5p, hsa-miR-487b-3p, hsa-miR-491-5p, hsa-miR-5003-5p, hsa-miR-509-3-5p, hsa-miR-509-5p, hsa-miR-548c-3p, hsa-miR-567, hsa-miR-5680, hsa-miR-6086, hsa-miR-648, hsa-miR-6499-3p, hsa-miR-650, hsa-miR-6511a-5p,
hsa-miR-6516-5p, hsa-miR-657, hsa-miR-6733-3p, hsa-miR-675-3p, hsa-miR-6754-5p, hsa-miR-6756-5p, hsa-miR-6766-5p, hsa-miR-6777-5p, hsa-miR-6825-5p, hsa-miR-6857-5p, hsa-miR-6889-5p, hsa-miR-7-1-3p, hsa-miR-7-2-3p, hsa-miR-766-5p, hsa-miR-8084, hsa-miR-92a-2-5p, hsa-miR-92a-3p, hsa-miR-98-5p
